Organism: Homo sapiens
Source: Enrichr library Rare Diseases AutoRIF ARCHS4 Predictions
Set type: genes associated with a disease
Resource: https://amp.pharm.mssm.edu/geneshot/

Genes (200):
LMO7 ITPRIPL2 CDC50A CDKN2B P4HA2 COL16A1 SYNJ2 PLOD2 SPSB1 LAMB1 ANXA2 SH3PXD2A CDC42BPB CCN2 PXDN TRAM2 MYO1A FSTL1 ADAMTS2 GNA11 SEC24D MMP14 ARHGAP29 PMP22 FAM3C
NBL1 NID2 AHR CDH11 SGMS2 NDST1 LIMA1 HEG1 ALCAM CREB3L1 FN1 FAM114A1 COL4A2 SEPTIN10 MEP1B ANXA5 EPS8 SCARB2 EVC CPO COL12A1 PPL CREB3L2 ITPKC MRC2
NOTCH2 PXDC1 PAPSS2 ARSJ SLC5A1 COL1A2 COL5A2 FRMD6 EZR GLIS3 MICAL2 ACE2 AFF4 LAYN OSMR KRT78 HDLBP SNX9 EMP1 PALLD RAB11FIP5 SPARC MXRA7 MMP2 MEP1A
CAV1 EPAS1 CCDC80 PALM2AKAP2 STARD13 LAMC1 LTBP2 MUC7 PRSS23 TGFBR2 EXT2 LGALS1 IL6ST SPINK5 SDC4 LOXL2 PTPRK UACA ECE1 GALNT10 MYOF SRPX2 CTNND1 IGFBP7 SASH1
AFAP1 CPD DPP4 KDELR3 MYO1D MYLK ADAM9 LAMA4 TPM4 PRRX1 SH3RF2 CRNN DST FNDC3B NTN4 COL6A1 NEK7 COL6A3 GNS GALNT5 TIPARP MUC22 TRAM1 PDGFRB INHBA
COL5A1 DKK3 THBS1 LTBP1 PLS1 NFE2L2 NT5E EFEMP2 NBR1 ZBTB38 ITGA2 LRP1 CALU KIRREL1 ENPEP XPNPEP2 OPTN MUC21 NIBAN2 ITGAV RAI14 ENTPD7 C1S MXRA8 KIAA1217
PTPN21 GPX8 CALD1 MYO5B FBN1 CTHRC1 CLMP ADAMTS1 TEAD1 LPAR1 ANTXR1 CDC42EP3 CD59 ECM1 TWF1 SLC6A19 SPRR3 TAGLN EHD2 ATP2B4 UBE2H ITGB1 COL1A1 MVP LOXL1
DDR2 CYBRD1 SI EXT1 GNG12 MYH9 ATP8B1 ACE MALL CCN1 CTNNA1 CAPN2 CHST3 TRIO COL3A1 CRYBG3 PARVA SLK CKAP4 SCEL TM9SF3 CRIM1 LAMB2 TIMP2 FKBP9

Gene list: Freiberg's disease
